Organism: Homo sapiens
Source: Harmonizome dataset PFOCR Pathway Figure Associations 2023
Set type: pathway

Genes (23):
- KPNA3 (karyopherin subunit alpha 3)
- IL10 (interleukin 10)
- YWHAQ (tyrosine 3-monooxygenase/tryptophan 5-monooxygenase activation protein theta)
- RASGRP1 (RAS guanyl releasing protein 1)
- HMMR (hyaluronan mediated motility receptor)
- GAD1 (glutamate decarboxylase 1)
- EBI3 (Epstein-Barr virus induced 3)
- HMGA1 (high mobility group AT-hook 1)
- MB (myoglobin)
- HLA-DOB (major histocompatibility complex, class II, DO beta)
- ST8SIA1 (ST8 alpha-N-acetyl-neuraminide alpha-2,8-sialyltransferase 1)
- PDE4B (phosphodiesterase 4B)
- CD200 (CD200 molecule)
- TPX2 (TPX2 microtubule nucleation factor)
- ST18 (ST18 C2H2C-type zinc finger transcription factor)
- ITGAL (integrin subunit alpha L)
- UNC5CL (unc-5 family C-terminal like)
- ICOSLG (inducible T cell costimulator ligand)
- TFPI (tissue factor pathway inhibitor)
- IL18R1 (interleukin 18 receptor 1)
- TXNRD1 (thioredoxin reductase 1)
- KPNA1 (karyopherin subunit alpha 1)
- CD5 (CD5 molecule)

Set: PMC3245506__F4
Network of differentially expressed genes in HMGA1 transgenics at 12 months (nonparametric approach) (Pathway Figure Optical Character Recognition, )
Study: PMC3245506
Link: https://pfocr.wikipathways.org/figures/PMC3245506__F4.html
